# salt

Organism: Homo sapiens
Source: Harmonizome dataset GeneRIF Biological Term Annotations
Set type: biological term
Association: gene-biological term associations from literature-supported statements describing functions of genes
Measurement: association by literature curation

Genes (102):
ABCB1, ABCB11, ABCB4, ACE, ACHE, ACVR1, ADD1, ADRB2, AGT, APOC2, APP, ASIC3, CALM1, CASP1, CD209, CETP, CFTR, CLASP2, COG4, CORIN, CREB1, CRTC1, CTTN, CYP11B2, CYP21A2,
CYP2C9, CYP3A5, CYP4A11, CYP7A1, CYTH2, DDR1, DEFA1, DEFA5, DFFB, EDN1, EIF2AK2, FAS, FKBP1A, FKBP8, GABRA1, GABRB2, GNAS, GNB3, GPT, GTF2A1, H1-5, HAX1, HSD11B2, HTR3A, HVCN1,
IMPDH2, INS, IRS1, JAK2, KCNJ1, KCNJ10, KDM1A, LACRT, LMOD1, LTF, MAPRE1, MAPT, MASP1, NEDD4L, NFE2L2, NPPA, NPPB, NR1H4, NR3C2, OGG1, PLA2G1B, PNLIP, PNLIPRP2, POLB, PRNP,
PSG1, RAD51, REN, RHO, SCNN1A, SCNN1G, SIK1, SLC10A1, SLC12A2, SLC15A1, SLC26A4, SLC9B2, SNCA, SOD2, SPX, ST3GAL5, STRN, TBP, TF, TGFB1, TMPRSS15, TP53, UMOD, UNG, VKORC1,
XCL1, YBX1
